# GOMF_HISTONE_H3K14_ACETYLTRANSFERASE_ACTIVITY

Organism: Mus musculus
Source: MSigDB 2026.2.Mm, GO molecular function

histone H3K14 acetyltransferase activity

Members (10):
Jade2 Kat6b Kat7 Jade1 Brpf3 Ing4 Brd1 Gtf3c4 Meaf6 Kat6a

Exact source: GO:0036408
